Phenotype: increased viability upon inositol starvation
Species: Schizosaccharomyces pombe
Database: PomBase single-locus phenotype annotations
Description: A cell population phenotype in which a larger than normal proportion of cells in the population remains viable when cells the population are subject to inositol starvation.
Identifier: FYPO:0005283
Synonyms: increased cell population viability upon inositol starvation; increased viability during inositol starvation; increased viability upon inositol depletion; increased viability upon inositol deprivation; increased viability upon inositol limitation
Parent terms: is a cell population viability

Genes whose perturbation gives this phenotype (2):
- pca1 (metacaspase Pca1): pca1delta (deletion, cell growth assay) PMID:19606215
- ire1 (serine/threonine protein kinase Ppk4): ire1delta (deletion, cell growth assay) PMID:19606215
